Organism: Homo sapiens
Source: Enrichr library DisGeNET
Set type: genes associated with a disease
Resource: https://www.disgenet.org

Genes (12):
SIAH2, LGALS3BP, PAX6, SAMHD1, ERVK-20, DPYSL3, ERVK-18, APOBEC3A, APOB, KISS1, ERVW-1, EZH2

Gene list: Lentivirus Infections
